microRNA set: DNAJB9
Species: Homo sapiens
Database: miEAA, miRTarBase mature

microRNAs (99):
- hsa-miR-539-5p
- hsa-miR-6077
- hsa-miR-4802-5p
- hsa-miR-548az-5p
- hsa-miR-8066
- hsa-miR-193b-3p
- hsa-miR-526b-3p
- hsa-miR-374c-5p
- hsa-miR-215-5p
- hsa-miR-505-3p
- hsa-miR-411-5p
- hsa-miR-3148
- hsa-miR-4777-5p
- hsa-miR-5004-3p
- hsa-miR-517-5p
- hsa-miR-335-5p
- hsa-miR-29b-1-5p
- hsa-miR-429
- hsa-miR-8084
- hsa-miR-6842-3p
- hsa-miR-665
- hsa-miR-92a-3p
- hsa-miR-4430
- hsa-miR-3664-3p
- hsa-miR-363-3p
- hsa-miR-519b-3p
- hsa-miR-186-5p
- hsa-miR-921
- hsa-miR-106b-5p
- hsa-miR-216b-5p
- hsa-miR-548t-5p
- hsa-miR-3935
- hsa-miR-6856-5p
- hsa-miR-3679-5p
- hsa-miR-1264
- hsa-miR-524-5p
- hsa-miR-3184-3p
- hsa-miR-877-5p
- hsa-miR-3923
- hsa-miR-3190-3p
- hsa-miR-92b-3p
- hsa-miR-1290
- hsa-miR-1251-5p
- hsa-miR-570-3p
- hsa-miR-320a-3p
- hsa-miR-520d-5p
- hsa-miR-200c-3p
- hsa-miR-4744
- hsa-miR-6833-5p
- hsa-miR-3713
- hsa-miR-93-5p
- hsa-miR-6504-5p
- hsa-miR-8076
- hsa-miR-519a-3p
- hsa-miR-6758-5p
- hsa-miR-32-5p
- hsa-miR-3675-3p
- hsa-miR-193a-3p
- hsa-miR-6124
- hsa-miR-325
- hsa-miR-192-5p
- hsa-miR-876-5p
- hsa-miR-5787
- hsa-miR-4518
- hsa-miR-1266-5p
- hsa-miR-519d-3p
- hsa-miR-3064-5p
- hsa-miR-5007-3p
- hsa-miR-3159
- hsa-miR-3133
- hsa-miR-3167
- hsa-miR-493-5p
- hsa-miR-519c-3p
- hsa-miR-544a
- hsa-miR-577
- hsa-miR-7844-5p
- hsa-miR-892b
- hsa-miR-4657
- hsa-miR-4505
- hsa-miR-655-3p
- hsa-miR-367-3p
- hsa-miR-298
- hsa-miR-20a-5p
- hsa-miR-7151-5p
- hsa-miR-3606-5p
- hsa-miR-548c-3p
- hsa-miR-5589-3p
- hsa-miR-1185-5p
- hsa-miR-410-3p
- hsa-miR-106a-5p
- hsa-miR-20b-5p
- hsa-miR-122b-5p
- hsa-miR-200b-3p
- hsa-miR-25-3p
- hsa-miR-4491
- hsa-miR-6514-5p
- hsa-miR-3652
- hsa-miR-17-5p
- hsa-miR-4712-3p
